Organism: Canis lupus familiaris
Source: Gene Ontology annotations
Aspect: cellular component
Evidence codes: IBA biological aspect of ancestor; IEA electronic annotation

Genes annotated directly (4):
- KPNA3 (karyopherin subunit alpha 3): part of, IEA
- KPNA6 (karyopherin subunit alpha 6): part of, IBA; IEA
- MYBBP1A (MYB binding protein 1a): part of, IEA
- SNUPN (snurportin 1): part of, IEA

Genes annotated directly: part of, IBA (5):
KPNA5 A0A8I3PQB1 A0A8I3N554 LOC119866208 KPNA7

GO term: NLS-dependent protein nuclear import complex
A dimer consisting of an alpha and a beta-subunit that imports proteins with an NLS into the nucleus through a nuclear pore.
Identifier: GO:0042564
Parent terms: is a nucleocytoplasmic transport complex
